# CTNND1

Organism: Homo sapiens
Source: miEAA, miRTarBase mature

microRNAs (61):
hsa-miR-30c-2-3p, hsa-miR-599, hsa-miR-3162-5p, hsa-miR-3927-3p, hsa-miR-2355-5p, hsa-miR-3978, hsa-miR-3154, hsa-miR-3714, hsa-miR-3916, hsa-miR-513a-5p, hsa-miR-3689b-3p, hsa-miR-615-3p, hsa-miR-6831-5p, hsa-miR-3159, hsa-miR-6124, hsa-miR-30c-1-3p, hsa-miR-27a-3p, hsa-miR-98-5p, hsa-miR-3688-3p, hsa-miR-6788-5p, hsa-miR-409-3p, hsa-miR-651-3p, hsa-miR-3161, hsa-miR-324-3p, hsa-miR-143-3p,
hsa-miR-3134, hsa-miR-605-3p, hsa-miR-3185, hsa-miR-1202, hsa-miR-8082, hsa-miR-4259, hsa-miR-4691-3p, hsa-miR-4796-3p, hsa-miR-4425, hsa-miR-124-3p, hsa-miR-145-5p, hsa-miR-331-3p, hsa-miR-1273h-5p, hsa-miR-3689a-3p, hsa-miR-3148, hsa-miR-873-5p, hsa-miR-27b-3p, hsa-miR-30a-5p, hsa-miR-1229-3p, hsa-miR-3972, hsa-miR-219a-1-3p, hsa-miR-541-5p, hsa-miR-548c-3p, hsa-miR-3689c, hsa-miR-4534,
hsa-miR-4776-3p, hsa-miR-548m, hsa-miR-887-5p, hsa-miR-29c-3p, hsa-miR-10a-5p, hsa-miR-335-5p, hsa-miR-5584-5p, hsa-miR-6780a-5p, hsa-miR-5680, hsa-miR-30b-3p, hsa-miR-6779-5p
